Gene list: analogs
Species: Homo sapiens
Database: Harmonizome dataset GeneRIF Biological Term Annotations
Set type: biological term
Association: gene-biological term associations from literature-supported statements describing functions of genes
Measurement: association by literature curation

Genes (75):
ABCC10, ADCYAP1, ADCYAP1R1, ADIPOQ, ADORA2A, APEX1, ATM, B4GALT1, BPHL, CASP3, CBS, CES1, CYP19A1, CYP24A1, CYP2E1, DRD2, EDN1, EGFR, EIF4E, EIF4E2, ESR1, FOLH1, GART, GCG, GLP1R,
GNRH1, GNRHR, HAS1, HRH3, IGF1R, KRT6A, LTC4S, MC1R, MIR1246, MMP9, NFE2L2, NPC1, NPFFR2, P2RX3, P2RY11, PEBP1, PGK1, PLAU, POLL, POMC, PTAFR, PTGFR, PTGS2, PTH1R, PTPN1,
PTPRS, RPA1, RRM1, RRM2, RXFP2, SERPINE1, SLC22A6, SLC28A1, SLC28A2, SLC29A1, SLC6A8, SLCO2A1, SSTR1, SSTR2, SSTR4, SSTR5, TDP1, TLR7, TLR8, TLR9, TNF, TOP2A, TP53, UBA1, VASP
